Transcription factor: ZNF735 (zinc finger protein 735)
Species: Homo sapiens
Database: ChEA3 tissue library, osteoblast
Content: genes co-expressed with the factor in samples of this tissue

Co-expressed genes (300):
OR10J2P, OR10G1P, OR4A40P, OR52P2P, RPL12P3, RP11-293F5.8, CTD-2139B15.1, IFNWP9, AP006288.1, KRTAP6-2, LA16C-13E4.3, RP1-273P12.1, RP11-552J9.11, AC005255.5, CLDN17, COX6CP12, DEFB133, MTCO2P8, MTCYBP27, NDUFA5P12, OR2T12, OR7G15P, OTOR, RP1-69B13.2, RP11-299H22.4,
RP11-416K24.1, RP11-44F14.4, RP4-639J15.2, RP5-947P14.2, RPEP5, RPL7P54, TRAJ9, TRAV7, VN1R76P, YPEL5P1, BOLA2P1, MTND4LP11, OR10T1P, RP11-864G5.8, OR10J8P, RP11-163O19.16, RP11-138H8.4, OR8K5, RP11-573M3.4, AC021021.1, KRTAP13-1, RP11-666O2.1, OR4D11, RP11-1152B5.1, KRTAP8-1,
RP11-15J23.1, CD8B2, TRAV12-2, CEACAMP6, RP11-524L6.4, MSGN1, SPANXD, OR4N5, ARHGEF15, RP11-471G13.2, HSD3BP1, AC010731.6, RP11-173M1.3, TRAV37, MTND6P7, LCE3A, RP11-655G22.2, RP11-708H21.1, OR51F1, BNIP3P18, APOOP2, FDCSP, XXBAC-BPG32J3.22, RP11-114M1.3, SPATA31D1,
DNM1P38, AC007322.1, NPPB, ELSPBP1, ZFP64P1, RP11-756D7.1, RP11-629O1.4, RP11-82H13.2, TAS2R62P, RP1-32I10.11, OR2G3, RP11-57A24.2, AC003973.1, CTC-295J13.3, DNTT, TPRX2, ANHX, GAPDHP34, PTCHD3P2, TNF, ATP5PFP1, AC090018.1, SLC31A1P1, NANOGP4, NDFIP1P1,
MTCYBP4, SERTM2, TFAP2D, MRGPRX4, POU3F4, MTCO1P51, FLYWCH1P1, AC005307.3, NRG3, RP11-432N13.2, RP11-451H23.1, PPIAP1, RP11-505O17.1, RP11-109P14.2, RP11-205M3.1, RP11-338L22.3, SPOCK3, HSPE1P22, RP11-440J4.2, DUX4L9, MAGEA5P, RP11-420K14.9, RP11-591L14.2, ACR, NANOGP7,
MTCYBP2, AC012362.3, IGKV3D-20, YWHAZP8, RAD1P1, CCT7P2, MTND4P6, SDR16C5, TGIF1P1, LGALS16, CACNG7, GGTLC5P, NPHS2, MTND6P4, TFAP2C, TUBB3P2, STRA8, MMD2, CTB-162E12.1, KRT8P5, AC006987.4, RP11-398A8.2, RP11-169L17.5, FDPSP5, FAM166AP10,
HTR1A, CTA-268H5.9, RP11-255M6.1, MYL7, RPS4XP19, RP11-402J6.3, RPL21P50, RP11-584P21.4, NPTX2, MRPL42P6, RP11-8J23.1, RP11-72K17.1, RNF225, NPSR1, GET1P1, RP11-278L15.4, GS1-309P15.4, TMEM132B, MTND1P3, RP11-756P10.7, BIRC7, RP11-665C16.8, VTI1BP1, RP11-813P10.1, NPAP1P6,
OR7E129P, AP000620.1, SETP9, MTATP6P15, RP11-344E13.1, CDK2AP2P2, RP11-139E19.2, RP11-166O4.4, ABCB10P3, TRPC6P1, AR, PWWP3B, AP000797.1, RP11-564P9.1, EIF4A1P11, CTB-180A7.8, CNBD1, DSG4, NOL4, RP11-832N8.1, RP11-107F6.4, WNT8A, AC024067.1, RP11-597K23.1, NDRG4,
VAT1L, RP11-307I2.1, CH17-38B12.4, RP11-309P22.1, CH17-140K24.8, CTC-454I21.3, SRP72P1, AC005237.2, LRFN1, CTC-512J12.6, IMPA1P1, AC005786.3, RP11-352E6.2, CSN3, RCC2P3, RP11-809N8.6, RPL23AP20, RP4-654H19.2, SMIM9, RP11-438E8.2, RP11-746M1.2, BNIP3P38, RP11-19J5.1, AC004066.2, RPS2P24,
TMEM247, RP11-550C4.4, AC105399.2, DYNLL1P7, ABCB4, GHC-602D8.2, RP11-411B10.8, CACNG5, FOXD4L3, AC006987.6, BNIP3P33, AC010967.1, H2BC16P, OR10V1, AD000091.3, SLC6A15, WNT7B, CTD-3244O18.5, AMPH, RP11-369G6.2, RP11-25H11.1, ATP6V0E1P2, AC093106.4, CRIP1P3, RP13-77O11.11,
NKD1, KCNN3, AP000889.1, CH507-145C22.2, SETP22, U91328.2, BMP10, SEC11B, RP11-341D18.5, RPL35P3, AC243734.1, HSD3BP4, RPL34P31, MEOX1, AC133141.1, RPL7P13, RP11-428J1.2, RP11-811O14.1, GREM1, CTC-232P5.4, RP11-172F4.2, HSPD1P10, OR13J1, RGS21, RP11-290L7.3,
GALNTL6, DUX4L50, UQCRHP2, PRAMEF20, FAM197Y9, XXBAC-BPG248L24.12, RP11-741G21.1, CHRNA9, ZNF462, RP5-1046G13.2, RPSAP25, DMRTC1, TIMM9P1, DACH1, EPHA6, CEACAM20, RP11-622C24.1, ADH5P2, UBE2Q2P10, GABRG1, FABP1, RPS15AP40, CTB-47B8.5, RPL30P7, SSMEM1
